# chemical homeostasis (GO:0048878)

Organism: Caenorhabditis elegans
Source: WormEnrichr library GO Biological Process GeneRIF
Set type: genes linked to the term through PubMed papers that mention both

Genes (20):
- apl-1 (Amyloid-beta-like protein)
- atgl-1 (PNPLA domain-containing protein;Patatin-like phospholipase domain-containing protein atgl-1)
- cmk-1 (Calcium/calmodulin-dependent protein kinase type 1)
- elo-5 (Long chain fatty acid elongase 5)
- elo-6 (Long chain fatty acid elongase 6)
- elt-2 (Transcription factor elt-2)
- fpn-1.1 (Solute carrier family 40 member)
- glr-1 (Glutamate receptor 1)
- gsr-1 (Glutathione reductase, mitochondrial)
- gsy-1 (Glycogen)
- ire-1 (Serine/threonine-protein kinase;non-specific serine/threonine protein kinase)
- jmjd-1.2 (JmjC domain-containing protein;Lysine-specific demethylase 7 homolog)
- jmjd-3.1 (JmjC domain-containing protein;Lysine-specific demethylase jmjd-3.1)
- lid-1 (AB hydrolase-1 domain-containing protein;Abhydrolase domain-containing protein lid-1)
- pek-1 (Eukaryotic translation initiation factor 2-alpha kinase pek-1)
- pmk-3 (Mitogen-activated protein kinase pmk-3;mitogen-activated protein kinase)
- sbp-1 (Processed sterol regulatory element binding protein sbp-1)
- skn-1 (BZIP domain-containing protein;Protein skinhead-1)
- unc-43 (Calcium/calmodulin-dependent protein kinase II association-domain domain-containing protein;Calcium/calmodulin-dependent protein kinase type II)
- xbp-1 (X-box-binding protein 1)
